cysteine-type deubiquitinase activity
Drosophila melanogaster, Gene Ontology annotations

An thiol-dependent isopeptidase activity that cleaves ubiquitin from a target protein to which it is conjugated.

Identifier: GO:0004843
Synonyms: thiol-dependent deubiquitinase; thiol-dependent ubiquitin-specific protease activity; thiol-dependent ubiquitinyl hydrolase activity
Parent terms: is a cysteine-type peptidase activity; is a deubiquitinase activity
Child terms with annotated genes: Met1-linked polyubiquitin deubiquitinase activity (1)
Aspect: molecular function
Evidence codes: EXP inferred from experiment; IBA biological aspect of ancestor; IDA direct assay; IEA electronic annotation; IGI genetic interaction; IMP mutant phenotype; ISM sequence model; ISS sequence or structural similarity; NAS non-traceable author statement; TAS traceable author statement

Genes annotated directly (23):
- caly (calypso): enables, IDA PMID:20436459; IMP PMID:20436459; EXP PMID:30258054; EXP PMID:30639226; 3 more
- CG12231 (uncharacterized protein): enables, ISS
- CG14142 (uncharacterized protein): enables, IEA
- CG42529 (uncharacterized protein): enables, IDA PMID:36496440; IEA
- CG7222 (uncharacterized protein): enables, ISS
- CG7332 (uncharacterized protein): enables, IEA; ISS
- CG7857 (uncharacterized protein): enables, IMP (has input RpS7) PMID:39127721; IEA; ISS; IBA
- CYLD (Cylindromatosis): enables, IDA PMID:17553907; IDA (has input Traf6; part of positive regulation of tumor necrosis factor-mediated signaling pathway) PMID:17765686; IDA PMID:27702987; IEA; 1 more
- DUBAI (Deubiquitinating apoptotic inhibitor): enables, IMP (has input Diap1; part of negative regulation of apoptotic process) PMID:24362437; IDA PMID:34438346; IEA; ISS; 1 more
- ec (echinus): enables, IEA
- faf (fat facets): enables, IDA PMID:11825870; IGI with Med (has input Med) PMID:22745309; EXP PMID:23919485; IGI with Prosbeta6 PMID:8525378; 2 more
- not (non-stop): enables, IEA; IBA; ISM PMID:11182084
- scny (scrawny): enables, IDA (has input FB:FBgn0001198) PMID:19039105; IMP PMID:19039105; IEA; IBA
- Uch (Ubiquitin carboxy-terminal hydrolase): enables, IMP (part of positive regulation of glycolytic process) PMID:34244144; IDA PMID:7683284; IDA PMID:8631829; IEA; 1 more
- Uch-L5 (Ubiquitin carboxy-terminal hydrolase L5): enables, IDA PMID:10893261; IMP (has input smo; part of positive regulation of smoothened signaling pathway) PMID:28992318; IEA; IBA
- Usp10 (Ubiquitin specific protease 10): enables, IEA; ISS
- Usp14 (Ubiquitin specific protease 14): enables, IDA (has input cactin; part of cellular response to virus; part of protein stabilization) PMID:38563731; IEA; ISS; IBA
- Usp2 (Ubiquitin specific protease 2): enables, EXP PMID:25027767; IEA; ISS; IBA
- Usp30 (Ubiquitin specific protease 30): enables, TAS (part of negative regulation of mitophagy) PMID:37535686; IEA; ISS; IBA
- Usp47 (Ubiquitin specific protease 47): enables, EXP PMID:10949024; IDA (has input ttk) PMID:18160715; EXP PMID:26169834; IEA; 1 more
- Usp7 (Ubiquitin-specific protease 7): enables, IDA (has input FB:FBgn0001198) PMID:15749019; IDA (has input ci; part of positive regulation of smoothened signaling pathway) PMID:26120032; IDA (has input yki; part of negative regulation of hippo signaling) PMID:30679505; IEA; 2 more
- Usp8 (Ubiquitin specific protease 8): enables, IDA (has input smo; part of positive regulation of smoothened signaling pathway) PMID:22253573; IMP PMID:27444016; IMP (has input smo; part of positive regulation of smoothened signaling pathway) PMID:28992318; IEA; 1 more
- Vtld (Viral tegument-like deubiquitinase): enables, IDA PMID:36496440; IEA

Genes annotated directly: enables, IEA; ISS; IBA (14):
- Josd (Josephin domain containing)
- Usp20-33 (Ubiquitin specific protease 20/33)
- Usp16-45 (Ubiquitin specific protease 16/45)
- trbd (trabid)
- Yod1 (Yod1 deubiquitinase)
- Uch-L5R (Uch-L5-related)
- Duba (Deubiquitinating enzyme A)
- Usp15-31 (Ubiquitin specific protease 15/31)
- Usp32 (Ubiquitin specific protease 32)
- puf (puffyeye)
- CG4968 (uncharacterized protein)
- Usp12-46 (Ubiquitin-specific protease 12/46)
- Usp1 (Ubiquitin specific protease 1)
- Usp5 (Ubiquitin specific protease 5)

Shown not to apply (4):
- ec : enables, IDA PMID:17612403
- Usp39 (Ubiquitin specific protease 39): enables, ISS
- PAN2 (Poly(A)-binding protein-dependent poly(A) ribonuclease 2): enables, ISS
- CG3251 (uncharacterized protein): enables, IDA PMID:26588485

Complexes and other annotated entities (2):
- SAGA complex: enables, NAS PMID:33004486
- Polycomb repressive deubiquitinase complex: enables, IDA PMID:30258054
